Organism: Homo sapiens
Source: ChEA3 tissue library, fibroblast
Content: genes co-expressed with the factor in samples of this tissue

Co-expressed genes (300):
CXADR, P2RY1, TC2N, AASS, JARID2, FAM169A, ADGRV1, LIN28A, TRIM71, USP44, BEND4, ARFGEF3, CECR2, LCK, MYCN, GCNT2, VASH2, GRID2, SALL2, FGFR2, L1TD1, CRIP3, SALL4, LIN28B, GABRB3,
CCDC88C, PHC1, MAP7, TET1, FHIP1A, KIF21B, MBTD1, SCG3, TERF1, ESRP1, CD24, IGF2BP1, CGNL1, F11R, SINHCAF, IQGAP2, JMJD1C, FZD3, RBM47, HOOK1, SORL1, WNK3, STK26, VWDE, N4BP3,
RIMS4, ADD2, ZFP42, RP5-862P8.2, MAL2, ACVR2B, RP11-255H23.2, CAMKV, TUNAR, SEPHS1, ANKRD18CP, MDN1, ZNF121, CRIPTO, PRKCQ, GRK3, SET, RAB11FIP4, DCP2, PREX2, AIF1L, POLR3G, KDF1, POU2F1, IL17RD,
TAFA4, TTC9, KCNG3, EPHA1, ZNF525, JADE1, DUSP16, CALN1, BNIP3P9, DENND1C, GLDC, PROKR1, ZNF204P, STRBP, CBX2, CACNA1B, EPB41, NLGN4X, ZNF678, JPH1, AP1M2, CORO2A, PHF21B, KCNK5, CBLC,
MYO5C, CCNB1IP1, PLA2G3, TMEM125, IGDCC3, CNMD, NANOG, RESF1, TAF4B, KLKB1, SLC7A3, DNMT3B, VRTN, KDM6A, FHDC1, USP9X, GALNT17, PHLPP1, CDH3, PSIP1, TRIM24, GPRIN2, PROM1, WNK2, KLHDC7A,
KLHL23, NKAIN1, AFDN, PIM2, PAIP2B, TEX15, COBL, SEMA6A, FGFBP3, KDR, TMEM151B, TUBB2B, SNRPN, LRRN1, CHST4, N4BP2, LRATD2, PTBP3, IGSF9B, IGSF21, USP28, CHD7, HTR7, AK4, HTR2C,
ARID3B, RAB39A, DCAF12L1, UGP2, ZNF732, EIF4B, ARHGAP8, FGF19, WSCD1, PLEKHG4B, KCNQ2, PTPRZ1, SYT6, LRBA, UBN2, DSC2, NLN, NSUN7, RCC2, ZIC2, TMEM132B, SLC16A1, HLA-DOA, PDZD4, PCDH11X,
MED12L, HMGCR, GRIP1, PAWR, FNBP1L, PDE7A, ZSCAN10, LARS1, PROKR2, SERINC5, LLGL2, NR6A1, SP4, ZNF532, EPB41L4B, UNC13A, ALMS1, B3GAT1, PRKX, FGFR4, PRKCB, CDH1, RIMS3, SBK1, RAB3C,
ZDHHC22, SMARCC1, DSG2, CYYR1, SACK1F, PLEKHH1, SOX13, UGT3A2, ZNF423, PALD1, ENTREP1, TDRP, PRSS45P, GLS2, CEBPZ, LRP6, SYT4, GRB7, EPCAM, CGN, DGKK, PCDH1, SPINT1, APELA, LRRC8B,
CCND2, AQP4, CLDN6, BRWD3, NPM1, KIRREL2, SMPDL3B, NELL2, RP11-313J2.1, ZNF462, FRAS1, ZMYM2, CALB1, PIK3C2A, PCDHA11, CDS1, ADCY2, PTPRD, LARGE2, PPM1E, RCOR2, YBX2, IGSF1, ARL5B, NLRP2,
FREM2, HELLS, RYR2, SEMA4D, UGT8, GPBP1L1, EIF4EBP2, G3BP1, RP11-554D14.2, LHFPL4, FGF11, SCD, ACACA, MFSD6L, PPP1R16B, RPL39L, SYNE2, PRSS8, HOMER1, TCF15, MYSM1, CRABP1, IGF2BP3, QSER1, ADRA2B,
HSD17B4, PATJ, PLCH1, MAP3K9, PPM1B, SCNN1A, GPR139, CRYBG2, NMRK2, SLC7A8, PPM1H, GNAL, PIF1, TENT5B, BPTF, CELSR3, CCDC141, SYT2, ACTN3, FOXD3, HCN4, SLC39A10, EIF3E, CRYGEP, KDM1A

Transcription factor: ZBTB44 (zinc finger and BTB domain containing 44)
